microRNA set: compact myelin
Species: Homo sapiens
Database: miEAA, miRPathDB GO Cellular component mature

microRNAs (1):
hsa-miR-155-5p
